NPAS4 (Homo sapiens): relations recorded in curated interaction databases

NPAS4 interacts with ARNT (BioGRID/HPRD) [PMID 14701734, 27472814]; ARNT2 (BioGRID/HPRD) [PMID 14701734, 24465693]; BMAL1 (BioGRID/HPRD) [PMID 14701734]; MAGED1 (BioGRID) [PMID 27472814]; TCP1 (IntAct/BioGRID) [PMID 30021884].